Organism: Homo sapiens
Source: Enrichr library Rare Diseases AutoRIF ARCHS4 Predictions
Set type: genes associated with a disease
Resource: https://amp.pharm.mssm.edu/geneshot/

Genes (200):
KIAA2013 TMBIM1 TNFRSF1B FERMT3 TYK2 ITGAX OGFR ELF4 ANGPTL3 WDR1 CD68 LAMP1 NPL DNM2 MAT1A PRKCD FURIN SUN2 SLCO2B1 PIK3AP1 RAB5C PPP6R1 FCGRT APH1A GRINA
SEPHS2 UGT1A4 ITIH1 OTC GNS ISY1-RAB43 EHBP1L1 SIGLEC9 ACSM5 PIK3R5 PAH CTSB FBP1 UGT2B7 TNFRSF14 SEC16B LASP1 FBRS CD14 IL13RA1 CYP2C8 TPCN1 TGFB1 SIRPA VASP
SQOR USF2 CFHR4 PACSIN2 CAPG LRP10 HCK SLC36A1 SLC15A3 ACSL1 RXRA SDF4 MINK1 CYP2E1 PCK2 ARAP1 UPF1 CYBB PNPLA6 DPYS HPX EMILIN2 PICALM MAFG IFI30
GAA MGAT1 TOM1 NR1I2 IL6R APOC1 RP5-966M1.6 CYP27A1 CYP4F2 GRK2 CLCN7 NADK STAT6 NUCB1 LGALS9 CTDSP1 SLC22A1 F9 ORM1 RAB35 UNC93B1 FGB ABCD1 HSD17B6 CPB2
SLC25A47 RPS6KA1 PCK1 HP SH3BP1 MYO9B GLYCTK SBNO2 TLN1 CTSS TGOLN2 CREB3L3 HK3 TRAPPC10 MOGS CEBPB CREG1 KLF13 SERPINC1 C1QC GM2A C2 APOA5 H6PD C6
C3P1 FLII EFHD2 GAK MAPKAPK2 ITIH4 NAGLU NCKAP1L CD4 RAPGEF1 CSF1R CTSA SPI1 ARG1 TNIP1 ARHGEF11 SLAMF8 TEP1 C8B AFM ANPEP BCL3 ACTR2 AP5B1 FGL1
KHNYN NR1H4 CFHR5 C8A ENGASE GNAI2 FGA SLC2A2 PLCB2 TCIRG1 ARHGEF2 CTSZ PSAP CFHR2 TMEM127 STXBP2 HEXB SELENOP C4BPA CTSD SAA4 TRIM25 ORM2 WDR81 TDO2
CCR1 ANXA11 CERS2 GRAMD4 ZDHHC5 STK40 GRN TBC1D2B MYH9 ITGAM PLEKHM2 MBL2 PLG CYP2C9 CHPF2 NAT2 ACP5 MTND4P20 NRROS PLEKHO2 MGAT4B NCF2 TPP1 CHST11 SLC38A10

Gene list: Alpha mannosidosis type 2
